Organism: Homo sapiens
Source: miEAA, miRPathDB GO Cellular component mature

microRNAs (5):
hsa-miR-1-3p, hsa-miR-1914-3p, hsa-miR-5194, hsa-miR-6850-3p, hsa-miR-6738-5p

microRNA set: sarcoplasm
